# Brain expression cluster 26: Oligodendrocytes - Mixed function

Organism: Homo sapiens
Source: Human Protein Atlas

Genes (150):
PIGH, NCOA3, TARS1, ACP7, ANGPTL2, CGN, NXPE3, NRBF2, MGAT5, KIF1B, PRELID3A, FLVCR1, MARCOL, KAT5, SIKE1, TRPM6, CENPX, PDP2, FAM120B, CDT1, RNF168, CDR2L, NHEJ1, DSCC1, ZFP28,
DIO1, RTL4, PDCL, KBTBD2, XPC, ACSS2, ASIC3, EML2, HROB, NMUR2, CXXC5, VSIG10L, TIMM23B, THG1L, PLAG1, GNE, SPANXA1, NXPE1, RWDD1, ACYP1, CCDC152, RAMACL, UPF3A, EEA1, ZNF727,
PYROXD1, KBTBD3, ENSG00000248235, ERMP1, OMA1, AZGP1, DNM3, CC2D2B, INSR, THEM4, ATPSCKMT, MEIS1, CLEC1B, ZNF3, GIPR, NIPAL3, SLC25A15, KIF25, PRH2, EIF2B3, SPINK13, NSUN4, SEMA6A, DIP2B, CBR4,
ZNF300, NRIP2, MINAR1, C1orf74, TPTE2, OR7A5, ZNF486, BX664615.2, RBM34, GFER, UBE4B, PAFAH1B2, JAKMIP3, SPOPL, UBE4A, SNX27, PSMG4, ELF2, ENSG00000285625, FCHSD1, LLGL2, ADAT1, SCLY, PLET1, LENG9,
ZNF518A, AKAP6, ATXN3, TNKS, EEF1E1, DPP3, MDN1, EZH1, MRPL22, C22orf23, NKAPL, TIMELESS, KIZ, AGAP1, ANK1, DYM, DYNLT2, TDRKH, GPHRB, SKIC3, MPHOSPH10, PGBD2, PRUNE2, THBS2, HSD11B1,
PPP1R3E, C4BPA, SPATA45, TRIM61, ZGRF1, ZNF738, CHRM5, STN1, NKAIN1, EXD1, KLF7, TECRL, SMPD4, DDX52, FGF7, PROC, SPINK5, HIGD1C, NAA15, MYCBP, RAP1GDS1, SLC4A9, SLC12A6, MYO19, IRAK2
